microRNA set: Fam131a
Species: Mus musculus
Database: miEAA, miRTarBase mature

microRNAs (1):
mmu-miR-24-3p
